microRNA set: MZT1
Species: Homo sapiens
Database: miEAA, NPInter mature

microRNAs (8):
- hsa-miR-30c-1-3p
- hsa-miR-30d-3p
- hsa-miR-30b-3p
- hsa-miR-374b-3p
- hsa-miR-30a-3p
- hsa-miR-30e-3p
- hsa-miR-505-3p
- hsa-miR-374a-3p
